# Ell (elongation factor RNA polymerase II)

Organism: Mus musculus
Source: ChIP-Atlas target genes
Method: ChIP-seq peaks within 1 kb of the transcription start site, averaged over public experiments; at most 1,000 genes are listed

Genes ranked by mean peak score (296):
Eapp, Gtf3c6, Fyco1, Tti2, Tex14, Rps29, Farsa, Syt3, Rdm1, Lemd2, Spink10, Fbxo38, Lcorl, 9430015G10Rik, Zcchc8, Nudt13, Bcl2l12, Psmb5, Usp31, Asmt, Prkcsh, Odad3, Alyref2, Rexo2, Smim30,
Grcc10, Tbx6, Txndc15, Prcc, Poldip3, Zmat5, Uqcr10, Wnk1, Ctdp1, Szrd1, Dync1i2, Smarcal1, Kcnc3, Oasl1, Tarbp2, Wbp2, Usp48, Ccdc124, Rabac1, Hsph1, Derl1, Usf1, Mrps25, Hacd2, Ifrd1,
Krr1, Tpgs1, Supt5, Usp5, Vcpip1, H3c14, H2ac19, H2ac18, Slc29a2, Ccdc77, Tmem115, Cradd, Pkp2, Trak2, Slx4ip, Mkks, H4c3, Kbtbd7, Zscan22, Cep350, Ints9, Hmbox1, N4bp2l2, St3gal2, Zfp1,
Rab29, Pprc1, Pierce2, Ccpg1, Tomm40l, Apoa2, Tor1a, Rcc1l, Setmar, Slmap, Lmtk3, H4c4, Ndrg3, H4c14, Map1lc3b, Mtmr7, Zfp37, Ctu1, Naaa, Knstrn, Kat7, H4c18, Exosc2, Mrpl34, Crcp,
Banp, Tsnaxip1, Ranbp10, Morf4l1, Npm2, Ca11, Timm21, Fbxo15, Cdk5rap2, Abcb8, 1110004F10Rik, Phf12, Klhl26, Ldhd, Nedd8, Gmpr2, Tmem43, Polk, Chmp4b, Chchd4, Cert1, Fastkd1, Erdr1x, Zcwpw2, Prepl,
Camkmt, Azi2, Htra2, Prpsap1, Pafah2, N4bp1, Ddx23, Slc27a4, Rab7, Atp5po, Pcm1, Zfp672, Sh3bp5l, Rpp30, Uqcrh, Lrrc41, Dffa, Zim1, Zfp354c, H3c6, Cxxc1, Tmem160, H3c15, H2ax, H2bc18,
H1f2, Phb1, Prpf4, Exoc7, Cdc26, Zfp637, Rubcn, Rnaseh2c, Nutf2, Daam1, Calcoco1, Mcmbp, Fbxo9, Cilk1, Timm13, M6pr, Gtf2h4, A430005L14Rik, Fbxo48, Dcps, Ttc41, Ric8b, Hsp90b1, Gm13290, Gm13289,
Gm13285, Unk, H4c9, Wdpcp, Mdh1, Khdc4, Bub3, Srprb, Rpgrip1l, Naa38, Fto, Cyb5d1, Ciao2a, Pan2, Gm13288, Dgat1, H2bc11, H2ac11, H3f3b, En2, Ppcdc, Taf6, Gtpbp2, Fem1a, Cnpy4,
Tufm, Prr14, Npas4, Sec11c, H2bc4, H2ac6, Cep128, Alkbh8, Wasf1, H1f3, Fis1, Dnm1l, Desi2, Cdc40, Catsperg1, Sympk, Rps27rt, Rab13, Foxa3, Pa2g4, Zfp583, H1f5, Sdccag8, H2bc13, H2ac13,
Cep170, Trappc2b, Nop14, H4c8, Grk4, Zfp354a, Trir, Prune1, Josd2, Creld2, Alg12, Tmem129, Tacc3, Mettl3, Zfp46, Nrde2, Smpd3, Scrib, Mmachc, Ccdc174, Ccdc163, Ncln, Snx27, H1f4, Usp40,
Iftap, Tbc1d17, Sec61a1, Gsk3a, Akt1s1, Smim13, Xrra1, Spcs2, Fbxw11, Ccdc90b, Zfp428, Ubqln4, Lamtor2, Gspt1, Aak1, Zup1, Nr3c1, H4c12, Csrnp2, H3c7, Clpb, Tfeb, Aplf, Birc5, Vrk1,
Caml, Kpna3, Pemt, Phf13, Sirt4, Rrm1, Phlpp1, Cnnm2, Napb, Cwc22, Cdk5, Mitf, H4c6, Fgf4, H2bc22, H2ac22, Cnih4, H2bc24, H2bc23, H2ac24, H2ac23
